# resistance to killing by host cells: normal

Organism: Nakaseomyces glabratus CBS 138
Source: Candida Genome Database phenotype annotations

The ability of a pathogen to survive an attack by host cells such as neutrophils.

Genes whose perturbation gives this phenotype (7):
- AP1: null, haploid, classical genetics, more profound effects observed in combination with SOD1 deletion PMID:21156173
- CHD1 (chromatin-remodeling ATPase CHD1): null, haploid, classical genetics, human THP-1 macrophages PMID:38632999
- IPI1 (Ipi1p): gain of function, haploid, classical genetics PMID:39863615
- ISW1 (chromatin-remodeling ATPase ISW1): null, haploid, classical genetics, human THP-1 macrophages PMID:38632999
- ISW2 (DNA translocase): null, haploid, classical genetics, human THP-1 macrophages PMID:38632999
- SOD1 (superoxide dismutase SOD1): null, haploid, classical genetics, more profound defect observed in combination with AP1/YAP1 deletion PMID:21156173
- SWR1 (chromatin-remodeling protein SWR1): null, haploid, classical genetics, human THP-1 macrophages PMID:38632999
